Organism: Homo sapiens
Source: miEAA, NPInter mature

microRNAs (1):
hsa-miR-106a-3p

microRNA set: RP1-149C7.1
